Organism: Rattus norvegicus
Source: Alliance of Genome Resources disease annotations
Evidence codes: IEA electronic annotation

Associated genes (1):
- Wars2 (tryptophanyl tRNA synthetase 2 (mitochondrial)): implicated via orthology, IEA based on WARS2 (Hsa)

Disease: mitochondrial neurodevelopmental disorder with abnormal movements and lactic acidosis, with or without seizures
An autosomal recessive intellectual developmental disorder characterized by delayed psychomotor development, intellectual disability, and abnormal motor function, including hypotonia, dystonia, ataxia, and spasticity that has material basis in homozygous or compound heterozygous mutation in the WARS2 gene on chromosome 1p12.
Identifier: DOID:0070751
Synonyms: mitochondrial neurodevelopmental disorder with abnormal movements and lactic acidosis and with or without seizures; NEMMLAS; NEURODEVELOPMENTAL DISORDER, MITOCHONDRIAL, WITH ABNORMAL MOVEMENTS AND LACTIC ACIDOSIS, WITH OR WITHOUT SEIZURES
Parent terms: is a autosomal recessive intellectual developmental disorder
